# color

Organism: Homo sapiens
Source: Harmonizome dataset GeneRIF Biological Term Annotations
Set type: biological term
Association: gene-biological term associations from literature-supported statements describing functions of genes
Measurement: association by literature curation

Genes (34):
- ABCB5 (ATP binding cassette subfamily B member 5)
- ADRB2 (adrenoceptor beta 2)
- APOE (apolipoprotein E)
- ASIP (agouti signaling protein)
- BNC2 (basonuclin zinc finger protein 2)
- CDH13 (cadherin 13)
- CDKN2A (cyclin dependent kinase inhibitor 2A)
- CNGA3 (cyclic nucleotide gated channel subunit alpha 3)
- CXCL10 (C-X-C motif chemokine ligand 10)
- DBH (dopamine beta-hydroxylase)
- DMD (dystrophin)
- EXOC2 (exocyst complex component 2)
- HERC2 (HECT and RLD domain containing E3 ubiquitin protein ligase 2)
- IRF4 (interferon regulatory factor 4)
- KCNV2 (potassium voltage-gated channel modifier subfamily V member 2)
- KIT (KIT proto-oncogene, receptor tyrosine kinase)
- KITLG (KIT ligand)
- KMT2A (lysine methyltransferase 2A)
- MC1R (melanocortin 1 receptor)
- MITF (melanocyte inducing transcription factor)
- NOS3 (nitric oxide synthase 3)
- NRG1 (neuregulin 1)
- OCA2 (OCA2 melanosomal transmembrane protein)
- OPN1LW (opsin 1, long wave sensitive)
- OPN1MW (opsin 1, medium wave sensitive)
- OPN1SW (opsin 1, short wave sensitive)
- RAB27A (RAB27A, member RAS oncogene family)
- SLC24A4 (solute carrier family 24 member 4)
- SLC45A2 (solute carrier family 45 member 2)
- SLC4A5 (solute carrier family 4 member 5)
- TPCN2 (two pore segment channel 2)
- TYR (tyrosinase)
- TYRP1 (tyrosinase related protein 1)
- UGT1A (UDP glucuronosyltransferase family 1 member A complex locus)
